Gene list: platelet - Spleen
Species: Homo sapiens
Database: Enrichr library HuBMAP ASCTplusB augmented 2022
Set type: marker genes of a cell type
Resource: https://hubmapconsortium.github.io/ccf-asct-reporter/

Genes (102):
ADGRL4, ADRA1B, ADRA2C, AGRN, ANO8, ARSI, ASTN1, C1QTNF5, C22orf23, CA4, CCDC178, CCL14, CCL21, CCM2L, CDC42EP5, CLEC14A, CNTFR, COL13A1, CRABP1, CTIF, CYYR1, ECM1, EMILIN1, EPHA7, EXOC3L2,
EXTL1, FAM153A, FAM229A, FAM43B, FBXL7, FHL5, FOXS1, GDPD3, GP1BA, GP9, GPIHBP1, HOXB3, HOXD3, HOXD9, HSPB8, IL34, IP6K3, ISLR, ITGA2B, ITGB1BP2, KCNB2, KCNIP1, KRT222, LRRN2, MAPK11,
MEX3D, MINAR1, MPZ, MRGPRF, MST1, MYCT1, MYH3, MYL3, MYPOP, NKX2-3, NKX2-5, NPY1R, NPY5R, OIT3, PF4, PF4V1, PODXL, PPBP, PRPS1P2, PRX, PTH1R, PTPRH, RAPGEFL1, RARRES2, RASL12,
RBP5, RNF112, ROBO4, RP11-797H7.1, RP5-966M1.6, S100A1, S100A16, SACK1H, SERPINA5, SFRP4, SLITRK2, SNCG, SPINDOC, SYNGAP1, TAGLN, TCEAL7, TCF21, TCIM, TEK, TGM1, TLX1, TM4SF18, TMPRSS5, TSPAN12, TWIST2,
WNT2, ZSWIM9
